HAUS4 (Homo sapiens): relations recorded in curated interaction databases

HAUS4 interacts with AICDA (BioGRID) [PMID 23277564]; AKAP17A (IntAct/BioGRID) [PMID 28514442, 33961781]; ANAPC2 (BioGRID) [PMID 34079125]; ANKRD13A (BioGRID) [PMID 33961781]; BICD1 (BioGRID) [PMID 28718761]; BMAL2 (IntAct/BioGRID) [PMID 28514442, 33961781]; BORCS6 (BioGRID) [PMID 34079125]; BSPRY (IntAct/BioGRID) [PMID 28514442, 33961781]; C9orf78 (BioGRID) [PMID 35241646]; CCDC120 (IntAct/BioGRID) [PMID 28514442, 33961781]; CCDC59 (IntAct/BioGRID) [PMID 28514442, 33961781]; CEP120 (IntAct/BioGRID) [PMID 26638075]; CEP128 (IntAct/BioGRID) [PMID 26638075]; CEP135 (IntAct/BioGRID) [PMID 26638075]; CEP162 (IntAct/BioGRID) [PMID 26638075]; CEP290 (IntAct/BioGRID) [PMID 26638075]; CEP63 (IntAct/BioGRID) [PMID 26638075]; CEP89 (IntAct/BioGRID) [PMID 26638075]; CFTR (IntAct) [PMID 35156780]; CHCHD2 (BioGRID) [PMID 24981860]; CNOT9 (BioGRID) [PMID 29395067]; CNTRL (IntAct/BioGRID) [PMID 26638075]; COG3 (IntAct/BioGRID) [PMID 26186194, 28514442, 33961781]; COPRS (BioGRID) [PMID 33961781]; CUL3 (BioGRID) [PMID 35563538].
HAUS4 interacts with DCTN1 (IntAct/BioGRID) [PMID 26638075]; DHFR (BioGRID) [PMID 33961781]; DMD (IntAct/BioGRID) [PMID 28514442, 33961781]; DUSP16 (BioGRID) [PMID 33961781]; EFHC1 (IntAct/BioGRID) [PMID 28514442, 33961781]; EGLN3 (IntAct/BioGRID) [PMID 26972000]; EML3 (BioGRID) [PMID 30723163]; EXOC4 (BioGRID) [PMID 24981860]; EZH2 (BioGRID) [PMID 27634302]; FAM167A (BioGRID) [PMID 33961781]; FASN (BioGRID) [PMID 26186194]; GGA3 (BioGRID) [PMID 26344197]; GSK3B (IntAct/BioGRID) [PMID 29568061]; H2BC26 (BioGRID) [PMID 24981860]; HAUS1 (IntAct/DIP/BioGRID) [PMID 19369198, 20360068, 24981860, 25173975, 27107012, 27173435]; HAUS2 (IntAct/DIP/BioGRID) [PMID 19369198, 20360068, 23443559, 24981860, 25173975, 26496610]; HAUS3 (IntAct/DIP/BioGRID) [PMID 19369198, 20360068, 24981860, 25173975]; HAUS5 (IntAct/DIP/BioGRID) [PMID 19369198, 20360068, 24981860, 25173975, 33961781]; HAUS6 (IntAct/DIP/BioGRID) [PMID 19369198, 20360068, 24981860, 25173975]; HAUS7 (IntAct/DIP/BioGRID) [PMID 19369198, 20360068, 24981860, 25173975, 26186194, 28514442 and 1 more]; HAUS8 (IntAct/DIP/BioGRID) [PMID 19369198, 20360068, 24981860, 25173975]; HIF1AN (IntAct/BioGRID) [PMID 26972000]; HOOK1 (BioGRID) [PMID 28718761]; HSPA1A (BioGRID) [PMID 33961781]; HSPA1B (BioGRID) [PMID 33961781].
HAUS4 interacts with HSPA7 (BioGRID) [PMID 33961781]; HTT (IntAct/BioGRID) [PMID 25959826]; IFT20 (BioGRID) [PMID 33961781]; KCNK3 (IntAct) [PMID 36012204]; KIAA0753 (IntAct/BioGRID) [PMID 26638075]; KIF14 (BioGRID) [PMID 31586073]; KRT18 (BioGRID) [PMID 34079125]; KRT19 (BioGRID) [PMID 34079125]; KRT23 (BioGRID) [PMID 33961781]; KRT27 (BioGRID) [PMID 33961781]; KRT38 (BioGRID) [PMID 33961781]; KRT8 (BioGRID) [PMID 34079125]; MED4 (IntAct/BioGRID) [PMID 25281560]; MIB1 (BioGRID) [PMID 31462741]; MOV10 (BioGRID) [PMID 22658674]; NDC80 (BioGRID) [PMID 34079125]; NHLRC2 (BioGRID) [PMID 31594818]; NIN (IntAct/BioGRID) [PMID 26638075]; NXF1 (BioGRID) [PMID 22658674]; ODF2 (IntAct/BioGRID) [PMID 26638075]; PCM1 (IntAct/BioGRID) [PMID 24981860, 26638075, 33961781, 34079125]; PIK3R2 (IntAct/BioGRID) [PMID 26186194, 28514442, 33961781]; PLEKHA4 (BioGRID) [PMID 31091453]; POC1A (IntAct/BioGRID) [PMID 26638075]; POC5 (IntAct/BioGRID) [PMID 26638075].
HAUS4 interacts with POLR2C (BioGRID) [PMID 34079125]; PRKN (BioGRID) [PMID 35256949, 35509820]; PXN (BioGRID) [PMID 34079125]; RALB (IntAct/BioGRID) [PMID 27173435]; RBM7 (DIP) [PMID 19369198]; RET (BioGRID) [PMID 24981860, 26638075, 33961781, 34079125]; RNF10 (BioGRID) [PMID 33961781]; S100A2 (BioGRID) [PMID 33961781]; S100A4 (BioGRID) [PMID 33961781]; S100P (BioGRID) [PMID 33961781]; SASS6 (IntAct/BioGRID) [PMID 26638075]; SOHLH1 (BioGRID) [PMID 33961781]; SPICE1 (IntAct/BioGRID) [PMID 26638075]; SSX2IP (IntAct/BioGRID) [PMID 26638075]; STAT3 (IntAct/BioGRID) [PMID 35140242]; SYCE3 (IntAct/BioGRID) [PMID 28514442, 33961781]; TADA3 (IntAct/BioGRID) [PMID 26186194, 28514442, 33961781]; TOP3B (BioGRID) [PMID 34709727, 35748872]; TUBB4B (BioGRID) [PMID 35271311]; TXNDC11 (IntAct/BioGRID) [PMID 26186194, 28514442, 33961781]; VCP (BioGRID) [PMID 29540532]; WHAMMP3 (BioGRID) [PMID 33961781]; XPO1 (BioGRID) [PMID 26673895]; YBX3 (DIP) [PMID 19369198]; ZNF112 (BioGRID) [PMID 33961781].
HAUS4 interacts with ZNF223 (IntAct/BioGRID) [PMID 28514442, 33961781].
HAUS4 is in a complex with HAUS1 (IntAct) [PMID 14681455, 19427217, 30044976]; HAUS2 (IntAct) [PMID 14681455, 19427217, 30044976]; HAUS3 (IntAct) [PMID 14681455, 19427217, 30044976]; HAUS5 (IntAct) [PMID 14681455, 19427217, 30044976]; HAUS6 (IntAct) [PMID 14681455, 19427217, 30044976]; HAUS7 (IntAct) [PMID 14681455, 19427217, 30044976]; HAUS8 (IntAct) [PMID 14681455, 19427217, 30044976].